Organism: Homo sapiens
Source: Harmonizome dataset GO Biological Process Annotations 2015
Set type: biological process

Genes (16):
IL4R IL12RB1 RARA CD80 HLX SOCS5 IL23A IL12B TNFSF4 IL6 CD86 IL23R PRKCZ MYB RIPK2 CCL19

Gene set: positive regulation of t-helper cell differentiation
Any process that activates or increases the frequency, rate or extent of T-helper cell differentiation. (Gene Ontology, GO_0045624)
Link: http://amigo.geneontology.org/amigo/term/GO:0045624
